Organism: Homo sapiens
Source: ChEA3 tissue library, skin
Content: genes co-expressed with the factor in samples of this tissue

Co-expressed genes (300):
AKT1, TP53I13, CORO1B, ZNF653, PITPNM1, SLC4A2, CENPB, PPP6R1, STARD3, PPP1R37, CLPTM1L, MGAT4B, SPATA2L, FBXW5, INF2, OGFR, WDR81, PFKL, GIT1, TSC22D4, UPF1, PLEKHM2, RAB5C, NHLRC1, AGPAT2,
ARHGDIA, NELFB, FZR1, PGAP6, MAP3K11, APH1A, ACADS, RABL6, REXO1, BAG6, ATXN7L3, IRF2BP1, SBF1, GNL1, PPP2R5B, SLC38A10, KLF16, RNPEPL1, PWWP2B, SZRD1, CLCN7, RAB35, TELO2, BSG, SEPTIN9,
GNB2, RAB1B, FKBP8, CTSD, ITPK1, STRN4, CIC, GIPC1, ZNF787, PPP1R9B, CTDP1, TMEM102, CHMP1A, GNA11, YKT6, SLC12A7, TAF6L, STK11, OGDH, MBD3, CLPTM1, RAI1, CHTF8, RALY, UNC93B1,
DNAJC5, HGS, RPP25, PLXNA1, ISY1-RAB43, ERF, MAFK, LEMD2, SLC6A8, BAHD1, RNF31, DAPK3, ESRRA, DPP7, U2AF2, SENP3, AMDHD2, AP5B1, SCAF1, FURIN, TMEM240, SHKBP1, HSF1, NEURL4, PLOD3,
MAF1, TRAF7, GPAT4, RAB32, MAPKAPK2, PAQR4, AXIN1, MAP2K2, KLC2, NUCB1, SNPH, AP5Z1, PPP1R12C, PACSIN2, PLXNB2, SGTA, SLC52A2, CCDC106, TBC1D9B, TMEM250, PSAP, GRN, SCYL1, INTS1, AP2A1,
RELA, INPPL1, PRKCSH, TPRN, ZNF316, TAOK2, FLII, HIRA, DHX37, LGALS3BP, BTBD2, ANAPC2, DYRK1B, PTPA, TMEM259, USP20, FBXL19, PNPLA6, CCDC61, TRABD, NDOR1, FAM53B, USP5, PIGQ, DDX54,
MGAT1, PRPF6, PTTG1IP, ENTPD6, ZNF205, SLC66A2, NCS1, LRFN4, LONP1, ARAP1, PARP10, ABCD1, LRRC45, SART1, EVI5L, RARA, NAGLU, USF2, COPE, KEAP1, PSMD3, UBE2M, CMTR1, MED15, ARL8A,
MACROD1, USP35, ST3GAL4, DLST, GNB1, HMG20B, IP6K1, LLGL1, ZC3H3, CLUH, GPRIN1, ZNF865, ARHGEF18, ARFGAP1, ZFYVE27, MEGF8, GRINA, NSMF, SNX8, SEC61A1, PEPD, FLNA, ZDHHC18, VPS18, CTSZ,
PTPN23, RBM42, RNF40, TRPC4AP, THEM6, STUB1, ABHD12, TMEM184B, DDB1, NIBAN2, VARS1, ATP6AP1, LZTS2, EML3, ACO2, LRP5, CSNK1G2, AGAP3, LMF2, PCNX3, HAGHL, CFL1, RAPGEF1, CDC42BPB, GANAB,
CEP170B, KHSRP, OS9, XAB2, CTNNA1, DAG1, EXOC7, AAMP, UBTD1, CHPF, ARHGEF2, MAD1L1, CEP131, CDC37, PIEZO1, RPS6KA4, MTA2, VAT1, CAPN1, WDTC1, BLTP2, ZC3H7B, INTS5, ATAD3A, NR1H2,
TTYH3, PES1, PRRC2A, SDF4, RANGAP1, SPATA25, SLC3A2, NCK2, KCTD5, ZDHHC5, PPP1R16A, ELK1, TAB1, MTCH1, MAP7D1, ADCY6, MAZ, FAAP100, AP3D1, TEKTIP1, BCAR1, RCC1L, JADE2, NHLRC4, HS1BP3,
CDK16, ANKRD52, DOHH, CASKIN2, ZNRF2P1, IGSF8, MMP14, P4HB, TBL3, GSK3A, RP11-603B24.2, ZNF777, E2F4, TOLLIP, ATG2A, WRNIP1, SRC, VCP, CSK, DGKQ, MED24, MFSD12, MYO1C, FPGS, GPAA1

Transcription factor: ZBTB42 (zinc finger and BTB domain containing 42)
